# abnormal mitotic sister chromatid segregation with lagging chromosomes and decreased rate of mitotic spindle elongation

Organism: Schizosaccharomyces pombe
Source: PomBase single-locus phenotype annotations

A cellular process phenotype observed in the vegetative growth phase of the life cycle in which the rate, or speed, of mitotic spindle elongation is decreased, and sister chromatids do not move towards the spindle poles at the same time during mitosis prior to completion of chromosome segregation.

Genes whose perturbation gives this phenotype (1):
- rad21 (mitotic cohesin complex non-SMC subunit Rad21): rad21-K1 (unknown, Not assayed or wild type, microscopy) PMID:19948483

Identifier: FYPO:0005045
Synonyms: abnormal mitotic sister chromatid segregation with lagging chromosomes and decreased rate of mitotic spindle elongation during vegetative growth; lagging mitotic chromosomes with decreased rate of mitotic spindle elongation; lagging mitotic chromosomes with decreased spindle elongation rate; lagging mitotic sister chromatids, with decreased rate of mitotic spindle elongation
Parent terms: is a abnormal mitotic sister chromatid segregation; is a decreased rate of mitotic spindle elongation
